# ZBTB17 (zinc finger and BTB domain containing 17)

Organism: Homo sapiens
Source: ChEA3 tissue library, cervix
Content: genes co-expressed with the factor in samples of this tissue

Co-expressed genes (300):
GPRC5C MAPK7 REXO1 INPP5E ATG4D DCAF15 VPS18 BAX DUS3L DVL1 NCLN SCYL1 ZNF598 AP5Z1 ZC3H3 ATXN7L3 CHPF NDOR1 STK11IP DAPK3 TMEM259 XAB2 TRIP6 CACTIN MIER2
IRF2BP1 CASKIN2 ZNF628 TNK1 SLC52A2 ZGPAT MAP2K7 ABTB2 ADAT3 PUF60 CORO1B BRAT1 MIB2 TBL3 MIIP MAP3K10 POLRMT UBALD1 MBD3 DOHH YDJC GMEB2 SELENOM RHOT2 LCAT
NSMF ZDHHC8 HSF1 CSNK1G2 CLUH DUSP8 C1QTNF12 TSPAN4 FLYWCH1 RAVER1 THEM6 GPR137 CAPN15 POLR2A DECR2 CPTP ANAPC2 FSTL3 TP53I13 TMEM115 E4F1 DAGLA PRR14 BIN1 CTU2
SRPK3 USP20 MAP1S TRMT1 RPUSD1 CHMP1A RNF126 SNAPC4 ERF CLCN7 TMEM250 PCNX3 PNPLA2 LIME1 SLC25A22 TRIM47 CAPN10 ABHD8 HIP1R RIN1 ELL HPS6 FASTK DPP7 FBXL15
MTSS2 PPAN TYK2 TAF1C FBXW5 STARD3 BAG6 RFNG FBXL6 ZNF513 SLC25A39 HDAC7 TRIM28 TRMT2A NR2F6 ARFGAP1 AXIN1 ZNF282 TRABD ARHGDIA PELP1 TMEM132A BBC3 SPSB3 MED15
WDR18 SHARPIN PNPLA6 SF3A2 SLC75A1 AMH PRR22 EXOC3L1 HIC2 SLC4A2 ZGLP1 TRAF4 GAS2L1 SIX5 PIM3 LRCH4 SAP25 LZTS2 LRFN4 PEX14 RASSF7 CARMIL2 PIP5K1C FBXL19 HCFC1
TIMM44 WDR24 GLI4 PPP1R12C RUSC2 TJAP1 ABCD1 DGKQ PITPNM1 NT5C LMF2 PWWP2B SLC2A8 SELENOO WFS1 EEIG1 URGCP WDR81 LLGL1 CNOT12 ZNF653 NR1H2 BCAR1 PTGES2 CDC34
CEBPD TRAPPC14 NLRX1 ZNF213 GPS1 CDC42EP1 CD151 RHBDL1 FBRS EGLN2 TEPSIN NAPRT ADM5 RAI1 NCDN SBNO2 YJU2B GCAT PTBP1 FDXR SLC10A3 XXBAC-BPG246D15.9 LZTR1 RAB11B NDUFA11
SSBP4 SLC2A4RG RCE1 BORCS6 ABCB8 AGAP3 MKNK2 PTPN23 RNH1 GNA11 PARP10 PKN3 TMEM79 PLEKHF1 SLC66A1 SLC12A4 BCL9L GPT TRMT61A CBARP TELO2 SCAND1 TSSC4 ZC3H7B TMEM198
ZDHHC12 RP11-540D14.8 COMTD1 COPE THAP7 HES4 FZD9 ADRM1 DHX34 DEAF1 ABHD17A U2AF2 ZNF335 PHRF1 MRPL38 RAB11FIP3 RARA ABHD16B DHX37 PLEKHH3 DVL2 GRIN1 HDAC10 FPGS GTPBP6
SNAI3 SH3BP5L IRS2 UBXN6 SACK1H ST6GALNAC4 PDLIM7 PIDD1 USP19 GNB1L RHBDD3 MPND ACD NACC1 CITED4 FSCN2 NYAP1 PISD GUK1 PCIF1 CCDC61 B4GALT2 PGAP6 RANBP3 PDE6G
RNPEPL1 FAM174C DUS1L CDR2L ADAMTSL5 OGFR UNC119 MAP3K11 POR UNK PBX4 SLC38A10 ZBTB7B TEDC2 SCRIB TESK1 MRTFA KEAP1 SLC16A11 FAM53A BGLAP FAM53B DDX54 VAC14 DOT1L
